Therapeutic Target Database, clinical trial target

Drugs by highest clinical status
Phase 1: Nagrestipen (modulator)

Function: Binds to CCR1, CCR4 and CCR5. One of the major HIV-suppressive factors produced by CD8+ T-cells. Recombinant MIP-1-alpha induces a dose-dependent inhibition of different strains of HIV-1, HIV-2, and simian immunodeficiency virus (SIV). Monokine with inflammatory and chemokinetic properties.
Class: Cytokine: CC chemokine
Synonyms: Tonsillar lymphocyte LD78 alpha protein; Small-inducible cytokine A3; SIS-beta; SCYA3; PAT 464.1; Macrophage Inflammatory Protein-1alpha Nuclear Protein; MNP; MIP1A; MIP-1-alpha; G0S19-1 protein; G0S19-1; G0/G1 switch regulatory protein 19-1; C-C motif chemokine 3
Gene: CCL3
Target: Macrophage inflammatory protein 1-alpha (CCL3)
